Organism: Homo sapiens
Source: Orphanet rare diseases and associated genes

Associated genes (1):
- CD27 (CD27 molecule): disease-causing germline mutation(s), PMID:22197273

Disease: Combined immunodeficiency due to CD27 deficiency
A rare autosomal recessive primary immunodeficiency characterized by Epstein-Barr virus (EBV)-triggered lymphoprolipherative disorders such as malignant B-cell proliferation, Hodgkin lymphoma, B-cell lymphoma and EBV-driven hemophagocytic lymphohistiocytosis (HLH). Aplastic anemia and inflammatory disorders such as uveitis and oral ulcers are also observed.
Identifier: ORPHA:238505
Parent terms: is a Inherited cancer-predisposing lymphoproliferative syndrome; is a Non-severe combined immunodeficiency; is a EBV susceptibility with hemophagocytic lymphohistiocytosis as a major feature
